Organism: Xenopus tropicalis
Source: Gene Ontology annotations
Aspect: cellular component
Evidence codes: IBA biological aspect of ancestor; IEA electronic annotation

Genes annotated directly (3):
- dctn4: part of, IEA; IBA
- dctn2: part of, IEA
- dctn3: part of, IEA; IBA

Genes annotated directly: part of, IBA (4):
- actr10 (actin-related protein 10 homolog)
- actr1a (ARP1 actin related protein 1 homolog A)
- dctn5
- dctn6

GO term: dynactin complex
A 20S multiprotein assembly of total mass about 1.2 MDa that activates dynein-based activity in vivo. A large structural component of the complex is an actin-like 40 nm filament composed of actin-related protein, to which other components attach.
Identifier: GO:0005869
Parent terms: is a microtubule associated complex; part of actin cytoskeleton
